microRNA set: cell-cell adhesion mediated by integrin
Species: Homo sapiens
Database: miEAA, miRPathDB GO Biological process mature

microRNAs (5):
hsa-miR-140-5p, hsa-miR-378a-3p, hsa-miR-199a-5p, hsa-miR-145-5p, hsa-miR-183-5p
